Organism: Homo sapiens
Source: LncTarD

Positively regulated targets (1):
- EPDR1 (ependymin related 1): Ovarian cancer, ceRNA(miR-100-5p), cell viability(-);cell migration(-);cell invasion(-);apoptosis process(+); PMID 34218800

Regulator (lncRNA or gene): SDCBP2-AS1 (SDCBP2 antisense RNA 1)
